Spindle microtubule
Homo sapiens, Enrichr library Jensen COMPARTMENTS

Set type: proteins located in a subcellular compartment
Resource: http://compartments.jensenlab.org/

Genes (43):
SKA1, KNTC1, SPAG5, PRC1, CLASP1, HAUS2, MAP9, SKA2, CUL3, CDK1, CLASP2, KIF18B, TBL1X, POLB, CALM1, KLHL21, PAFAH1B1, NUMA1, NUSAP1, KIF18A, TUBG2, HDAC3, TUBG1, CALM2, BIRC7,
CCSAP, TBL1XR1, NEIL2, ZW10, TUBGCP3, CAPN6, CALM3, KIF4A, KLHL22, ARL3, SKA3, BIRC5, CSNK1D, AURKB, NLRC4, AURKC, NCOR1, PARP4
